Organism: Caenorhabditis elegans
Source: Alliance of Genome Resources disease annotations
Evidence codes: IEA electronic annotation

Associated genes (1):
- Y65B4A.8 (Cytidyltransferase-like domain-containing protein): implicated via orthology, IEA based on COASY (Hsa)

Disease: pontocerebellar hypoplasia type 12
A pontocerebellar hypoplasia that has material basis in homozygous or compound heterozygous mutation in the COASY gene on chromosome 17q21.2.
Identifier: DOID:0112327
Synonyms: COASY-related pontocerebellar hypoplasia; PCH12
Parent terms: is a autosomal recessive disease; is a pontocerebellar hypoplasia
